# glycoside catabolic process

Organism: Danio rerio
Source: Gene Ontology annotations
Aspect: biological process
Evidence codes: IBA biological aspect of ancestor

The chemical reactions and pathways resulting in the breakdown of glycosides, compounds in which a glycosyl group is substituted into a hydroxyl, thiol or selenol group in another compound.

Genes annotated directly (2):
- gla (galactosidase, alpha): involved in, IBA
- naga (N-acetylgalactosaminidase, alpha): involved in, IBA

Identifier: GO:0016139
Synonyms: glycoside breakdown; glycoside catabolism; glycoside degradation; O-glycoside breakdown; O-glycoside catabolic process; O-glycoside catabolism
Parent terms: is a glycoside metabolic process; is a glycosyl compound catabolic process
